# cellular response to vitamin E

Organism: Homo sapiens
Source: Gene Ontology annotations
Aspect: biological process
Evidence codes: IEA electronic annotation

Any process that results in a change in state or activity of a cell (in terms of movement, secretion, enzyme production, gene expression, etc.) as a result of a vitamin E stimulus.

Genes annotated directly (1):
- COL1A1 (collagen type I alpha 1 chain): involved in, IEA

Identifier: GO:0071306
Parent terms: is a response to vitamin E; is a cellular response to vitamin; is a cellular response to oxygen-containing compound
